Organism: Homo sapiens
Source: Gene Ontology annotations
Aspect: molecular function
Evidence codes: IBA biological aspect of ancestor; IEA electronic annotation; ISS sequence or structural similarity; TAS traceable author statement

Genes annotated directly (6):
- PIK3R3 (phosphoinositide-3-kinase regulatory subunit 3): enables, IBA; IEA
- PIK3R2 (phosphoinositide-3-kinase regulatory subunit 2): enables, IBA
- PIK3R1 (phosphoinositide-3-kinase regulatory subunit 1): enables, IBA
- PIK3R5 (phosphoinositide-3-kinase regulatory subunit 5): enables, IEA; IBA
- PIK3R6 (phosphoinositide-3-kinase regulatory subunit 6): enables, IEA; ISS; IBA
- CCKBR (cholecystokinin B receptor): enables, TAS PMID:10400698

GO term: 1-phosphatidylinositol-3-kinase regulator activity
Modulates the activity of the enzyme 1-phosphatidylinositol-3-kinase activity.
Identifier: GO:0046935
Synonyms: 1-phosphatidylinositol 3-kinase regulator activity
Parent terms: is a kinase regulator activity
